Organism: Homo sapiens
Source: Enrichr library PFOCR Pathways 2023
Set type: genes read from a pathway figure of a published paper
Resource: https://pfocr.wikipathways.org/

Genes (9):
ACTB, NANOG, PLAU, MYC, PLAUR, PRKACA, ARHGEF12, MAPK4, RHOA

Gene set: PMC6125400 F4
Study: PMC6125400
